# kaempferol BOSS

Organism: Homo sapiens
Source: Enrichr library DSigDB
Set type: genes related to a drug: targets, kinase assay hits, perturbation signatures and literature links
Resource: http://tanlab.ucdenver.edu/DSigDB/DSigDBv1.0/

Genes (68):
ABCA1, ACHE, ACKR5, ADAM10, ADAM17, AHR, AKR1B1, AR, ATP8A2, AURKB, BBS9, BCL2, CASP3, CASP9, CDT1, CHRM1, CTDSP1, CXXC1, CYCS, CYGB, CYP19A1, CYP1A2, CYP2C8, CYP2C9, CYP2D6,
CYP3A4, ESR1, GPX1, GSK3B, HIF1A, HMOX1, HPGD, HSD17B10, IL4, IL6, INS, IRF6, ISYNA1, LCN1, LDHA, MAPT, MMP9, MPO, MTOR, NFE2L2, NFKB1, NR1I2, NR3C1, OPTN, PAFAH1B3,
PIM2, POLD4, POLH, POLI, POMGNT2, PPARG, PTGS1, RACGAP1, REXO1L1P, RNASEH2A, RUNX2, SLC7A1, SOD1, STK16, TNF, TP53, TYR, XDH
